Integrin beta subunit
Homo sapiens, Harmonizome dataset InterPro Predicted Protein Domain Annotations

Link: https://www.ebi.ac.uk/interpro/entry/IPR015812
Set type: protein domain
Association: protein-protein domain associations by sequence similarity to domain signatures
Measurement: association by computational motif search

Genes (9):
- ITGB1 (integrin subunit beta 1)
- ITGB2 (integrin subunit beta 2)
- ITGB3 (integrin subunit beta 3)
- ITGB4 (integrin subunit beta 4)
- ITGB5 (integrin subunit beta 5)
- ITGB6 (integrin subunit beta 6)
- ITGB7 (integrin subunit beta 7)
- ITGB8 (integrin subunit beta 8)
- ITGBL1 (integrin subunit beta like 1)
